Set: arrest of male meiosis
Species: Mus musculus (genes given as human orthologs)
Database: Harmonizome dataset MPO Gene-Phenotype Associations
Description: cessation of the progression of the process of nuclear division that results in sperm with one half the normal chromosome number of the original cell (Mammalian Phenotype Ontology, MP_0008261)
Link: http://www.informatics.jax.org/searches/Phat.cgi?id=MP:0008261
Set type: phenotype
Association: gene-phenotype associations from phenotyping studies of knockout mice
Measurement: association by various assays depending on phenotype

Genes (94):
SLC25A31, RAD21L1, DMRTC2, SMC1B, HFM1, MORC1, GNRHR, BSG, DNMT3L, MOV10L1, GTSF1, UBB, CPEB1, TRIP13, LMNA, HSPA4, NR2C2, ENTPD5, SYCE1, STRA8, VRK1, TEX15, RAD51C, TDRKH, FKBP6,
SPO11, GAL3ST1, PIWIL2, AR, PIWIL4, SIRT1, LOC101929327, MCM8, MGAT2, MLH1, SYCE2, SCMH1, PIWIL1, SGO2, KIF18A, H2AX, SPATA22, SYCP3, CNBD2, SIAH1, PROKR2, DDX4, DMC1, ZC3HC1, BAX,
TDRD9, M1AP, NXF2, PSMC3IP, MAP2, RANBP9, MAP7, CGA, CREM, TSC22D3, MEI4, TSN, SYCP1, KISS1R, MCM9, PLD6, MCPH1, MEI1, HSP90AA1, KL, NDC1, STX2, MYBL1, SUN1, SYCP2,
MSH5, CCNB1IP1, TEX14, REC8, TERB1, AKAP9, BRDT, CKS2, ING2, ATM, GNRH1, TDRD5, HORMAD1, GNPAT, PRDM9, CCNA1, SLC19A2, EIF4G3, UBR2
